M059K
Homo sapiens, Harmonizome dataset Klijn et al., Nat. Biotechnol., 2015 Cell Line Gene Expression Profiles

disease: malignant glioblastoma; glioma (Cell Line Ontology, CLO_0007446)

Set type: cell line
Association: gene-cell line associations by differential expression of gene across cell lines
Measurement: gene expression by RNA-seq

High expression (640):
PCDHB13, MLLT1, NREP, PCDHB14, TGFB1I1, LRRC17, STARD4-AS1, MYL9, FERMT2, FHL1, CENPB, RHOBTB3, ITGA5, RPS6KA2, ACTA2, DIPK1A, PRKCSH, COL16A1, P3H1, P3H3, CNN2, IRAG1, CCDC81, PRIM2, ZNF133,
BMERB1, LOC642852, HSPB6, RING1, VASN, SPOCK1, COL12A1, NCDN, ULBP1, PDLIM7, ERCC2, H3C4, BDNF, PCSK7, TMCO4, TNS2, SSC5D, SPOCD1, SRF, MARCKS, TAGLN, CCN2, BDNF-AS, GBP1, GNAI2,
COL1A1, KCTD12, STC2, MEST, DOK1, FBN1, TSC2, TPM4, PTGFRN, TM9SF1, ACTN1, COL5A3, MAP4K5, RNF11, NFATC4, H2AC7, NEK7, SEPTIN7P2, LAMB2, TPM1, WHR1, DAXX, ARMC5, NRSN2, HCG18,
PPIC, PCDHB10, SC5D, CFL2, TPM2, NID2, MVB12A, ARF4, SLC39A7, WDR46, SERPINH1, H2AC6, ZNF865, LMOD1, LOXL3, ZNF226, TRAM2, SPDL1, H2BC17, H2BC6, CNN1, SEC23A, RRBP1, H2BC11, RFX2,
ZNF580, ADCY4, DIAPH3, POFUT2, ARHGEF17, IRF9, DAPK3, ZNF532, ILK, PCED1A, CD2BP2, CCDC80, BACE1, CAPZB, LUZP1, CFAP58, GOLGA3, LOX, ANKS3, JAZF1, VCAN, SCFD1, STEAP3, SHFL, GTF2F2,
KIF20A, A1BG-AS1, B3GNT9, ELL2, MUL1, NEXN, PTPN21, ULBP2, ZNF497, YIPF5, HIF1A, DAGLB, LOC646903, DISC1, BABAM1, H4C8, TLE4, KLC3, VPS16, PGF, CSRP1, GNB3, VIPAS39, SYNJ2BP, SLC22A4,
GPX8, ZNF35, ITGA1, AP2S1, MIR637, BTBD6, ARHGAP31, GPR135, H3C2, KLHDC3, MN1, H2BC5, RAB23, F2R, PCLO, UGGT2, H2BC12, GMPR2, JAG1, SKIC2, CTIF, UTRN, ZBTB47, XXYLT1, MBNL1-AS1,
CCNH, MICA, PXDC1, PCOLCE, OTUD3, FLT3LG, COL5A1, HIF1A-AS2, AIG1, COL4A2, ABHD4, HARS1, H2AC15, DXO, LMO7, PLPPR2, MXRA8, H3C10, SERINC1, FAM13B, H2AC13, NFIX, H2BC4, HTRA2, PCOLCE-AS1,
FBXL12, H1-2, ENG, INAFM1, MEIS2, PCNX2, FSTL1, EHD2, TAB2, CITED2, BACE1-AS, SCG5, WFDC21P, IFI6, MYLK2, MIR4743, IL11RA, SEC13, RXRB, SAMHD1, EFEMP2, LMCD1, RIPK1, PPP1R18, LY6G5B,
C12orf75, H2AC11, TMEM43, MFAP2, ST3GAL3, H2BC18, FGFRL1, TCF19, NEDD8, SNX7, RNF146, PRSS12, GNG12, GNA11, PCDHB9, DHDDS, NPFF, C9orf40, ZNF234, UBA7, ABHD8, MTX3, NTAN1, LOC399491, BTN2A1,
EMILIN1, KATNAL1, ASXL1, KIRREL3, B4GALT2, ATG5, PHF1, CCDC102B, BET1L, TTPAL, TAF1C, DPH6-DT, SEC24A, GTF3C6, CLIC4, MBTPS1, GNRH2, ARPC5, HSPA12B, ZNF407, MAGED1, APBB3, DMWD, XAB2, AP5S1,
NAV1, SSR4P1, PKIB, GPN2, PRR5L, ZNF45, PPME1, MYH10, FBLIM1, ZNF284, VPS9D1, PGM5P2, RRP36, ID3, ARHGAP17, CD101, LIMS2, ABCC10, INSRR, GPR137C, FBXL17, KPNA3, CREB3L1, TLN1, SLC25A34,
TMEM158, RPF2, ZSWIM9, SLX4, CDK10, VASP, FKRP, TGFBI, CSNK2B, PRECSIT, VARS1, TECPR2, LOC100506518, NUAK1, BLZF1, DYNLT1, TMX3, FKBP10, TSPAN18, FKBP14, DUSP2, NACAD, ATP13A1, LAG3, GADD45GIP1,
PGBD3, PURB, PRAF2, PEF1, AMPD2, POMT2, LOC729603, PKIG, EIF4G3, AP1M1, CCHCR1, ZNF343, BTN2A3P, SPEG, H2BC15, EVI5L, LOC100287837, PFDN6, TOR1B, UBR4, LIN37, ZNF815P, PTMS, FAM229B, AHI1,
SIX5, TRMT13, UBE2M, MBOAT7, KIAA2013, UBE2G2, PIAS3, DDAH1, HIC1, NOTCH2, TMEM167A, CALD1, TBC1D4, PPP1R11, EMC1, METTL17, TMEM45A, GTPBP2, OXSR1, PAX6, MYL6, PSRC1, TRPC1, PJA2, CLCN6,
LEMD2, QKI, SH3GL1, EOGT, FRMD6-AS1, CCNYL1, LRIG3, LOC171391, LINC01465, HELZ2, ARHGAP35, CCN1, RCN3, EMILIN2, CUTA, CDC37, TREX1, SPATA9, COL5A2, BAG6, PLEKHG4B, SYNE1, COPA, ARSK, RHOT2,
DSTN, MIR4746, ANKRD10-IT1, H4C5, PODNL1, LRP1, TSNAX-DISC1, VPS35L, HSD11B1L, SYDE1, TBC1D10B, IK, ELOA, CDC50A, SEC24D, BTBD19, TMEM263, YIPF2, SPNS1, SPACA6, ZNF699, MFAP3, CCDC107, CD320, WDR18,
TEX28, CCDC50, PRSS53, FBXL13, NEXN-AS1, KAZALD1, NRM, PRKACA, NME7, LOC100288162, ENC1, SOCS2, BTN3A3, DDR2, MBNL2, MBD3, PPP1R13L, TCEAL3, ATXN1, HLA-DOB, PCDHGB7, MED8, MSH3, RNF31, NECAP2,
SLC5A3, PCNT, ARHGAP5, OXTR, HECTD3, MIR22, ZBTB12, RHOC, ITPA, PIP5K1C, UBR2, CDKN2C, CKAP4, LOC100128979, ATP10D, SH3BGRL3, KPTN, HMGXB3, DLX1, AKT1S1, RTL8B, TRAF5, TMEM44, MICAL2, MRPL52,
SPATA25, GAL3ST3, ERCC6, MUS81, C6orf89, PHAX, USE1, TEP1, SIPA1L2, GINM1, MIR186, CSF1, NEDD8-MDP1, IFFO1, VEGFA, FADS3, COBLL1, C6orf120, PDE5A, NCKIPSD, SPARC, ANGPTL6, ZNF112, SLC12A8, CHST14,
ZNF300, ANKRD13C, ARID1B, TRIM23, CELSR3, GALNT1, AJUBA, PLOD2, SRM, SBSPON, ZNF585B, SERAC1, FUCA2, MRPL28, FYN, DLX2, EPN1, APC2, FHL3, SYNJ2, GTF2F1, ADPRS, NFIC, PAGR1, DAD1,
DNAPTP3, CUL7, FARSA, MBLAC1, CCDC85B, PORCN, ADAMTS4, EIF3G, FDX2, P3H4, TMED1, BST1, CDC40, CAND2, AGPAT4, AMZ1, SLC35E1, FBXO9, ANKRD10, LOC100506634, NEURL2, RCAN1, CREBBP, ABCF1, SIRT6,
PCDHGB1, MTCH1, MICOS13, SPTAN1, CDK19, GOLGA8B, MYL12A, ABI3BP, ZNF598, ARFGAP1, ARHGEF40, COL6A2, ANKS1B, TMED7-TICAM2, PCDHGA1, ZNF503, ARFIP2, TXNDC5, H1-4, KHDC1, LOC100652768, AMIGO3, COL6A1, PCDHGB2, PCDHGA5,
PCDHGC3, SMG9, ANXA6, PCDHGB3, TADA3, PLEKHG2, PIGK, RARB, VKORC1, PELO, AHDC1, PNPLA6, MINAR1, PCDHGA6, PCDHGC4, MSANTD2, MAZ, BLOC1S5-TXNDC5, PCDHGC5, PIGQ, IFI27, CBR3, SCARF2, CLDND1, MIR4712,
H2AC17, DMAP1, THBS1, CD164, APOLD1, ANKH, PCDHGA2, SERPINE3, PCDHGB6, PCDHGA4, GRIN3A, PCDHGA8, FAM161B, GADD45B, SCMH1, PCDHGA3, PTPN14, ANO10, MUM1, SRP19, SZT2, MRI1, GOLGA8A, FHIP2A, PCDHGA7,
CAP1, HIVEP2, HEG1, POGLUT2, NOMO1, PCDHGA9, ALCAM, PLEKHM2, NUCB1, GLT8D2, H2BC20P, ZSCAN30, PKD1, PDLIM5, ZNF414

Low expression (795):
OSGIN2, SPAST, GAA, CHD7, ZNF574, DEDD2, PLCXD2, ZNF552, FAM241A, TOB1-AS1, CFAP20DC, WDR31, PTER, RPS19, TBC1D3, PLD6, CNFN, PPP4R3B, LINC00999, C11orf65, BAIAP2L2, GRIP1, NUDT7, MT-TA, LOC646778,
KCNC4, FBXL4, SELENOI, C9orf43, ABCA5, TOP1MT, RAB4B-EGLN2, ATL2, KICS2, LOC399815, SLC29A3, ACRBP, PHKA1, ACP1, SIGIRR, HSPE1-MOB4, SYNGR2, GSK3A, TRMT61B, ACER2, CYB5D2, RNF125, SNORD89, BORCS7-ASMT, ZNF526,
TTC19, TEC, DYDC2, ITPKC, USP39, PAPOLG, MRPL30, RNF149, COX7A2L, RSPH1, MGAT4A, TIAM1, FABP5, CNOT6L, CDNF, GAREM1, ATP5MC3, INTS2, HNRNPF, STARD7, EGLN2, TMEM68, GIT1, PIM2, ESPN,
ZSCAN16, CHST6, PUM2, MEIG1, MT-TD, STN1, CCDC97, ARHGAP27, GTF3C3, ICOSLG, PTCD3, KIAA1549, RESF1, CYP4V2, HTR2B, PWWP2B, COX11, MIF4GD, BORCS7, LRPPRC, MIR1204, MRPL19, STAU2, ZDHHC23, GTF3C2,
AP3M1, FOXK2, FTCDNL1, MRPL15, ROCK1P1, HSPD1, ALG1L2, CNOT1, METTL8, CEBPA, LOC100507501, DGKE, NUP210, TRAPPC6A, MTIF2, HDAC11, TSPAN14, ACSL1, COQ8B, RAD51L3-RFFL, MRPL57, ABCG5, RNF103, ZP3, RAPGEF5,
FOXN2, ZNHIT3, UTP18, COA5, XKR9, GTF3C2-AS1, SEPTIN3, HP11026, CDH23, YIPF4, ATP6V1G1, NANOS1, OLA1, RALGDS, ALDH9A1, TNFRSF11A, ACTRT3, PTP4A3, TMCC3, BLOC1S2, BCKDHA, SLC39A11, SLC67A2, COX6C, TYSND1,
RRM2B, MT-TC, DNAAF10, LOC100129931, BLTP3A, SNORA50A, CNOT11, MCM9, MFHAS1, MRPS7, MT-TY, MPHOSPH8, ZMYM2, GRB2, ACTMAP, SHANK3, RHPN2, COIL, NET1, HSPE1, DNAH14, TBC1D14, AFTPH, SMARCD2, LYPLA1,
FANCF, STK26, MRPL44, MTERF3, EIF4A3, PSPC1, BIK, BRD7, NADSYN1, CCDC88C, ZBED5-AS1, PNO1, HHEX, GPR179, AKAP1, TSGA10, CTC1, NKD2, RAB4B, CEBPZOS, PLLP, RFFL, GPLD1, SPATA32, SPR,
ARAP2, RAD54B, RPS7, RDH13, MIA-RAB4B, MARS2, N4BP3, GLUD2, GOT2, SERHL, B4GALT6, RAD21, SLC11A2, LRRC37A4P, LCOR, EML2-AS1, OTUD1, USP46, KNDC1, STKLD1, HADHA, HDDC3, ADAP2, HNRNPUL1, TEX19,
ZNF92, ZBTB39, CSPP1, PVT1, ST13, SUPV3L1, NACA4P, GLOD4, TRAPPC9, FAM47E, SNAI3, PRR19, HYCC2, UBXN2A, SUMO2, MOB4, REPIN1, PSME3IP1, BICDL3P, MT-TP, ARRDC1, LAMP3, CRKL, RIDA, XPNPEP3,
LRRC56, GHITM, PRKX, ACOX1, RBIS, NOA1, CLTRN, SLC22A20P, NPEPPS, BICDL1, CFAP20, INTS8, NAE1, HELZ, METTL2A, CRHR1, DCLRE1A, VAMP8, TPI1P2, MCM6, RPL21, LOC100506248, EIF3H, SUCLG1, ZNF706,
PTPN4, TTC41P, MIEN1, FARP2, ACBD4, ADGRA3, QDPR, SEMA4G, LOC100653137, NMT1, CSNK2A2, COX5B, SLC16A5, ATP6V1E2, ICA1, DSG2, FAM24B-CUZD1, REL, SFXN4, PCBD1, EEF1B2, NOL11, PTPDC1, EPHA10, CPNE3,
NAF1, IQANK1, PRPSAP1, ZBTB33, DMTN, MAIP1, TPD52, HID1, ATP5PD, DENND6B, MT-TN, FBXO15, EPCIP-AS1, ZMYM5, LCLAT1, MTSS1, DDC, PSMG3-AS1, USP6NL, ACKR2, BABAM2-AS1, GPAT2, EIF3E, AZIN1, GPD1,
PAFAH1B3, DPY30, GRAMD1C, PRPF40A, ITPK1, CDK12, ZNF252P, TKFC, POLR1D, ASPNAT, RUNDC3A, AIFM3, DNAL4, FDXR, MT-TI, CASC2, SOCS7, MCIDAS, LOC145783, WAPL, FAM120A2P, NIF3L1, RAD21-AS1, C8orf33, NHLRC3,
FGD3, STRBP, PNKD, ARID2, INTS14, FAM86C2P, EHHADH-AS1, PTEN, CAMKK2, PMEL, MTX2, COA3, EXOSC5, RPL23P8, ACO2, TMEM177, PMS2P5, SRP68, IRF5, LOC400099, MYO7A, RBL2, HADHB, ERN1, FBXL20,
GPR137B, RPL22, TLK2, CLCN3, TSN, RNF169, RANBP17, LOC401127, RETREG3, PMS2, RAB11FIP1, ZNF652, ZUP1, RAVER2, PARK7, SNRPG, NLGN3, AUTS2, CMTM4, FAHD2CP, VPS54, GATM, SMARCE1, STMN3, TGFBRAP1,
NDUFA6, MVB12B, FBXO11, SLC48A1, WDSUB1, TMEM170A, TMEM97, RPS24, TYW5, RPS4X, TCF20, SLC12A7, LYRM9, GMCL1, LOC728743, DCAKD, PEX13, PDE3B, DDX28, PRR13, DNAAF19, TOB1, ADGRF3, MYC, DHTKD1,
C8orf76, DTX4, ATL1, TMEM191A, LOC440434, CCDC191, CHDH, TDRKH, GALNT7, MCMDC2, LTBR, WDR43, ANAPC11, MANEAL, TMC5, RAB10, NR4A2, ANKRD16, ARF2P, MT-TV, MIPEP, CNNM3, ADAMTS13, CEP68, RBM38,
MT-TF, LINC01134, DIPK1B, TMEM70, DRC1, RTF1, ARFGEF1, LONRF1, NCOA2, PTPN6, NIPA1, ZHX1-C8orf76, CDK8, RANBP2, TFRC, GPN1, SNAPC5, VWA8, IST1, UBE2D1, TOM1L1, LOC728715, SUGT1P3, VPS28, POLE4,
MYO1D, RPL30, CYB5B, SYNRG, MTFMT, ZNF853, CWF19L1, SLC39A4, ARL2BP, CCT7, THAP4, SNU13, LOC100291105, LRRC23, SSH2, GUF1, CYP2R1, ALDH5A1, PRKCZ, THNSL1, NDUFA10, WASHC5, RUNDC3B, LOC100506538, CATSPERG,
NME2, PSMD3, AAMP, SNHG6, FAHD2B, MCF2L, ANAPC1, TENT4B, GKAP1, TMEM140, HACD3, MIR600, GIGYF2, EPB41L5, MT-TT, TMEM52, BRCA1, PRXL2A, SMIM19, ARRB1, ZNF48, SETX, IL17RB, MTHFD2, LOC646214,
MSL3B, MT-TQ, SLC66A3, GCA, LYN, BCDIN3D-AS1, SRI, SFR1, WNK2, MRPS33, UNC50, NDUFAF4, VPS25, DYNLL2, CAMK1D, PITX1, ZC3H3, CASC3, MYO18A, MOB3B, INPP4A, IMMT, BRI3BP, RPL3, ZFP36L2,
RGS10, TERF2, PROSER1, TRUB1, CCNJ, GCFC2, DMAC2, DENND11, ZNRF1, DHRS3, LAMTOR2, E2F5, UBE2G1, SLCO4A1-AS1, SEC24B-AS1, PSMD11, NME1-NME2, SLC24A1, DUS4L, GTF3A, TXLNG, EEF1AKMT2, LINC02210, ZNF319, SVIP,
TAS2R14, PEBP1, SLC4A5, ADAP1, USP36, LINC00467, ARHGAP4, WDR59, SRCIN1, RFWD3, C22orf39, MT-TL1, ASB13, EFR3B, MRPL35, EIPR1, RNF6, CUL3, VPS4A, RPH3AL, SAP18, FGFBP3, RHPN1, NTAQ1, ZNF672,
FAM86EP, PPARGC1B, TFAP2C, RPL7, IDE, MYCL, CHTF8, USP12, CFAP53, EIF1AX, MBTD1, LOC100288842, LOC344967, MRPL13, ARMC1, PAXIP1-DT, METTL5, WWP1, H19, SLC35B1, HEATR5B, NT5C2, BTBD8, ACVR2B, DENND10,
GLB1L2, ASCC1, DLD, LRRIQ3, ELAPOR2, MANEA, TLK1, TJP3, SAP130, EIF3L, PCTP, TGS1, ADAM22, SMG8, VCPIP1, PHB1, TOB2, RIMKLA, FGFR4, CHCHD6, SMKR1, KLB, PIK3CB, HSPA12A, CFAP68,
CYBA, ZNF487, DCAF7, RPL9, DYNC2I1, ZNF7, EIF3A, SSB, PHETA2, CBY1, RPLP1, HOOK1, LOC100507656, TRIB1, SNHG16, UBXN4, CHCHD2, EHHADH, DYNC2LI1, ZNF638, MRPS31, TTN-AS1, ASNSD1, API5, SPDYA,
N4BP2, ETNK1, NHLRC2, ARL5A, COX14, UNG, HAS3, PNPO, TIMCC, KHK, C2orf69, TALDO1, TSPAN33, SVIL, IFT88, CFAP206, MED1, BCL7A, AP1G1, JAG2, PRODH, METTL16, NAAA, LIAS, PPAT,
VDAC3, INSR, MDM2, ZNF704, PPP1CC, RPS27A, FAM222B, ZC3H8, MED13, LRRC75B, WDR33, VPS26A, SEC24B, SBNO1, AFMID, RAB3IP, CCNC, SF3B6, LSM8, NUP58, ZBED4, RAD51C, GLUD1, MRPL38, MRPS2,
EML4, ANO1, MRPL58, EMC2, SLC25A19, ERO1B, EBAG9, LOC100506071, ERMP1, FAM199X, TSTD1, NT5DC1, PLEKHM1, USP46-DT, NUFIP2, H3P6, CTSH, LGALSL, ATP6V1C1, ABI1, POLR2D, NKD1, NELFA, DNPEP, HERC2P9,
RSPRY1, C8orf44-SGK3, PANX2, USP3-AS1, UNC119, PTMA, SEMA4D, PCSK6, RPL19, MAP2K6, PAN3, AGFG1, LOC100506504, LMBR1, MIR4263, PLA2G6, ABLIM2, RRAGD, RPL23, ZSWIM5, MTA3, ARMC7, CPNE2, E2F6, SACK1H,
CTPS2, RAB11FIP4, IPMK, SAP30BP, FMNL1, RNF32, SQLE, AASDH, ENTPD3-AS1, RBMX2, ZFYVE27, ZNF273, GAREM2, POLN, CFLAR, UQCR10, TMEM256, KLHDC9, GSTZ1, RNF139
